basal transcription machinery binding
Homo sapiens, Harmonizome dataset GO Molecular Function Annotations 2015

Interacting selectively and non-covalently with the basal transcription machinery which is composed of the RNA polymerase core enzyme and the basal transcription factor(s), the minimal set of factors required for formation of the preinitiation complex (PIC) by the RNA polymerase. (Gene Ontology, GO_0001098)

Link: http://amigo.geneontology.org/amigo/term/GO:0001098
Set type: molecular function

Genes (22):
AGO1 AGO2 CCAR2 CDC73 CTR9 ELP1 ELP2 ELP3 ELP4 ERCC1 ERCC4 PAF1 PCF11 RECQL5 RPRD1B RTRAF SMYD2 SMYD3 TCF4 UVSSA WAC ZNF326
